Gene list: hsa-miR-1279
Species: Homo sapiens
Database: Harmonizome dataset TargetScan Predicted Nonconserved microRNA Targets
Description: microRNA 1279. microRNAs (miRNAs) are short (20-24 nt) non-coding RNAs that are involved in post-transcriptional regulation of gene expression in multicellular organisms by affecting both the stability and translation of mRNAs. miRNAs are transcribed by RNA polymerase II as part of capped and polyadenylated primary transcripts (pri-miRNAs) that can be either protein-coding or non-coding. The primary transcript is cleaved by the Drosha ribonuclease III enzyme to produce an approximately 70-nt stem-loop precursor miRNA (pre-miRNA), which is further cleaved by the cytoplasmic Dicer ribonuclease to generate the mature miRNA and antisense miRNA star (miRNA*) products. The mature miRNA is incorporated into a RNA-induced silencing complex (RISC), which recognizes target mRNAs through imperfect base pairing with the miRNA and most commonly results in translational inhibition or destabilization of the target mRNA. The RefSeq represents the predicted microRNA stem-loop. [provided by RefSeq, Sep 2009] (NCBI Entrez Gene Database, 100302182)
Link: http://www.targetscan.org/cgi-bin/targetscan/vert_70/targetscan.cgi?mirg=hsa-miR-1279
Set type: microRNA
Association: target gene-microRNA associations predicted using nonconserved miRNA seed sequences
Measurement: association by computational motif search

Genes (444):
ANO4, ABCB10, PLAGL1, TBX1, DDX46, FKBP5, ITM2A, RGPD1, HRH4, UQCC5, BCHE, SKIC8, C20orf202, KNTC1, FGR, GCLM, GNGT1, IL23R, ZNF568, SETDB1, IL13RA2, ZNF37A, TMPRSS11BNL, ZNF165, CHAC2,
PDLIM5, LRRC34, UCHL5, GALNT12, CHST9, KCTD18, DRC9, HSD3B2, APRG1, RLIG1, IMMP2L, EIF5A2, ARMCX5, SPDYA, CCDC186, SLC35A5, TINAG, SCIN, GCFC2, HSF2, REST, BRWD3, FMC1, NMUR1, MREG,
WDR33, MRPL19, SLC35B3, MYO5C, CHCHD3, DLAT, PLCL1, TBX18, ZBTB44, ITGB1, PCDHB6, CASD1, MAGEH1, TXNDC9, PABIR3, OPRM1, SLC25A16, UBQLN1, TMPRSS4, FRAS1, GFRA1, DPYD, STXBP5, CPEB4, PAFAH1B2,
RAD21, GABRG2, RGS21, CD40, NARS2, MAPK14, VPS36, GCSAM, PRLHR, TAC1, ELOVL5, PRH2, CTPS1, TRUB1, SUCLA2, COQ2, KIF16B, PHLPP1, PTEN, C22orf39, BPTF, DUSP3, ARRDC3, KPNA3, TMEM14A,
ZNF12, C5orf15, PSMC3IP, SHISA3, PDE7A, PTGS2, RSKR, TRIM24, NUDT16, HOXB7, ZNF518A, DYNAP, ZNF436, SUCO, ST8SIA4, DDHD1, COX15, DTHD1, SERPINB7, HYLS1, DAZL, SLC25A27, H3-5, POMP, GTF2A2,
ZNF763, FN1, PEPD, SSTR2, APOL4, AKAP9, RYR2, NLRP9, SMURF2, SIGLECL1, ZNF45, ZNF233, SPAM1, MRFAP1, FGFR1, CDH12, PLSCR1, PCDH15, NRCAM, CHSY3, SAMD12, SHQ1, MBD1, FOXP2, CLEC7A,
ATP4B, METTL21A, ARHGAP24, ZNF492, PTPRC, TBC1D32, UBL3, LRP6, ZNF566, ZMAT1, WNT16, SWSAP1, STEAP2, WDR41, CFAP300, ZNF419, DENND1B, MRPL11, GCOM1, VKORC1L1, SLC5A1, TFRC, HS6ST2, CLEC3A, HSBP1L1,
PSG1, ADO, POLR2M, SEMA3D, SUCLG1, FKBP14, NPY2R, TARDBP, ZFP2, DUSP4, FABP4, CBLL1, MANEA, DBR1, MCM9, STAT5A, DNAJB11, SPRYD7, ELK3, RAPGEF5, SNX2, RNF212, ERAP2, SEC24D, ZNF695,
FGA, SLCO2B1, SLC16A14, NFYC, LRAT, TBC1D5, TTLL2, TMEM192, HDAC2, GPR88, GABRB2, ZNF382, PCDHGB7, PTPRM, DLG2, TFDP2, FYTTD1, ZNF773, GNB5, AKTIP, DLC1, KLHL32, LINC03042, GFPT1, ZNF354C,
EEPD1, ZNF385B, TMX4, BPNT1, MT1B, KIAA0825, PPP4R3B, UGT2A3, LEPROTL1, RPAIN, CELF6, EPOR, ADGRE2, FGFBP2, SCFD1, LDHB, DHX36, FAM153B, SDE2, ACSL4, RASSF8, IBTK, ZNF287, RAB5A, KRT222,
RAD51B, RAB11A, VCF2, COG6, RBM27, LRRC8B, KDM4C, DIXDC1, PPFIA2, CYP4V2, SLC9A4, KIAA0040, PLG, UBLCP1, FAM13B, PANK3, SLC1A3, TRIM13, TENT4A, BICD1, TAB2, RDX, SRFBP1, AP4S1, RNMT,
AREL1, ITGA1, GYPE, GALNT4, CYBRD1, LGALS3, TCF21, NUDT7, DYNLT3, HECW2, ZNF8, RAPGEF4, TMEM213, PPAT, POC1B-GALNT4, LYZ, GRIN2A, MLLT10, UGT2A2, TRPC5OS, NR3C2, ZNF211, VMA22, ACADM, EFR3B,
ADRA1A, SVIL, EPHB1, FANCF, GUCY1A1, DCAF8L1, TBXT, GET1, RAB37, SERINC5, TPD52, ZNF558, UGT2A1, MAPK9, ZNF2, FGD5, PTGER3, MTMR8, PPM1K, FAXDC2, BCKDHB, PANK2, NDUFA10, RBM45, CEP162,
HNRNPH3, SERPINB1, ZMYM6, TRIM6-TRIM34, GNRHR, FAM234B, NAIP, METAP1, METTL9, TMEM47, L1TD1, ZNF559-ZNF177, PHF14, MS4A7, RBAK, TRIM34, MMP3, DGKH, ETV5, ZNF761, GASK1B, ZNF177, ATPSCKMT, AARS2, LGR4,
DSG3, TRPC6, HRK, TMC1, CEP44, PHOSPHO2-KLHL23, WSB1, MBNL2, FUT9, ZC3H12C, LIG4, PRPF38B, JRKL, DNAJC21, THAP2, ZNF709, HM13, RNF6, ABCA5, SOX14, RAPGEF6, SLC19A2, KLHL23, SPCS2, FAM149A,
TMEM255A, PGAP4, PIK3R5, PPFIBP1, EIF2A, USP31, TFB2M, ZNF440, CABLES2, TCIM, EPHA3, SLCO4C1, TMEM254, TNFSF10, LYST, ZNF716, ACOT13, DOCK9, ZNF844, TCAF1, CMTM4, ZNF845, NDUFAF7, ACAT2, IRF2,
UBXN4, XPOT, IYD, ERMN, SLBP, EPHA5, IL36RN, ECD, FAM174A, TSLIG3A, DIP2C, CCNC, MYOZ2, DCAF10, KRT40, STAT2, LGSN, MYO5B, CCDC89, KCTD6, SKIL, KCTD9, PLCB1, NR1H2, LGI2,
VPS25, AHR, ETNPPL, SV2B, CPM, B3GALNT2, PHKB, ZKSCAN7, PDE6D, PIGY, CHRM5, ASB14, ZNF711, ATXN3, ZNF10, ZNF860, ARFGEF3, SUSD1, STX7
